Organism: Mus musculus
Source: RegNetwork

Targets (2):
- Traf1 (TNF receptor-associated factor 1)
- Rnf2 (ring finger protein 2)

Regulator: Hmg20a (high mobility group 20A)
